Organism: Caenorhabditis elegans
Source: Gene Ontology annotations
Aspect: biological process
Evidence codes: IBA biological aspect of ancestor; IDA direct assay; IEA electronic annotation; IMP mutant phenotype

Genes annotated directly (10):
- chc-1 (putative clathrin heavy chain 1): involved in, IMP PMID:10588660; IBA
- apa-2 (AP-2 complex subunit alpha): involved in, IMP PMID:10588660
- dyn-1 (Dynamin): involved in, IMP PMID:10588660; IEA
- rab-5 (small monomeric GTPase): involved in, IMP PMID:10588660
- dpy-23 (AP-2 complex subunit mu): involved in, IMP PMID:18160346
- rme-8 (J domain-containing protein): involved in, IMP PMID:11451999; IBA
- unc-11 (Phosphatidylinositol-binding clathrin assembly protein unc-11): involved in, IDA PMID:10397769; IEA
- apb-1 (AP complex subunit beta): involved in, IMP PMID:10588660; IBA
- rab-11.1 (Ras-related protein rab-11.1): involved in, IMP PMID:10588660
- vps-45 (Vacuolar protein sorting-associated protein 45): involved in, IMP PMID:17235359

Genes annotated directly: involved in, IBA (5):
- amn-1 (Protein amnionless)
- ril-2 (RNAi-Induced Longevity)
- cln-3.2 (Battenin)
- cln-3.1 (Battenin)
- rlbp-1 (Rho-GAP domain-containing protein)

Further genes annotated to more specific terms (11):
aps-2, arr-1, clic-1, dnj-25, epn-1, fcho-1, hgrs-1, itsn-1, unc-26, unc-41, unc-57

GO term: receptor-mediated endocytosis
An endocytosis process in which cell surface receptors ensure specificity of transport. A specific receptor on the cell surface binds tightly to the extracellular macromolecule (the ligand) that it recognizes; the plasma-membrane region containing the receptor-ligand complex then undergoes endocytosis, forming a transport vesicle containing the receptor-ligand complex and excluding most other plasma-membrane proteins. Receptor-mediated endocytosis generally occurs via clathrin-coated pits and vesicles.
Identifier: GO:0006898
Synonyms: receptor mediated endocytosis
Parent terms: is a endocytosis; is a vesicle-mediated transport
Child terms with annotated genes: receptor internalization (2); clathrin-dependent endocytosis (12)
